vepugratinib
Homo sapiens, Probes & Drugs

Targets (4):
- FGFR1 (fibroblast growth factor receptor 1): inhibitor; biochemical pActivity 6.76
- FGFR2 (fibroblast growth factor receptor 2): inhibitor; biochemical pActivity 7.04
- FGFR3 (fibroblast growth factor receptor 3): inhibitor; biochemical pActivity 8.41
- FGFR4 (fibroblast growth factor receptor 4): biochemical pActivity 7.11
